Compound: IDELALISIB
Species: Homo sapiens
Database: DGIdb

Targets (7):
- BRAF (B-Raf proto-oncogene, serine/threonine kinase): JAX-CKB
- PIK3CA (phosphatidylinositol-4,5-bisphosphate 3-kinase catalytic subunit alpha): inhibitor; CIViC, GuideToPharmacology, JAX-CKB
- PIK3CB (phosphatidylinositol-4,5-bisphosphate 3-kinase catalytic subunit beta): inhibitor; GuideToPharmacology
- PIK3CD (phosphatidylinositol-4,5-bisphosphate 3-kinase catalytic subunit delta): inhibitor; ChEMBL, GuideToPharmacology, MyCancerGenome, TTD, TdgClinicalTrial
- PIK3CG (phosphatidylinositol-4,5-bisphosphate 3-kinase catalytic subunit gamma): inhibitor; GuideToPharmacology
- PTEN (phosphatase and tensin homolog): JAX-CKB
- TP53 (tumor protein p53): JAX-CKB
